# Thrombocytosis

Organism: Homo sapiens
Source: Human Phenotype Ontology gene annotations

Increased numbers of platelets in the peripheral blood.

Genes with this phenotype in their diseases (67):
- ABL1 (ABL proto-oncogene 1, non-receptor tyrosine kinase): Chronic myeloid leukemia (ORPHA:521, frequent)
- ACAT1 (acetyl-CoA acetyltransferase 1): Beta-ketothiolase deficiency (ORPHA:134, frequent)
- ADA2 (adenosine deaminase 2): deficiency of adenosine deaminase 2 (OMIM:615688, 3/5); Diamond-Blackfan anemia (ORPHA:124, very rare)
- ASL (argininosuccinate lyase): Argininosuccinic aciduria (ORPHA:23, occasional)
- ATP6V1B2 (ATPase H+ transporting V1 subunit B2): DOORS syndrome (ORPHA:79500, very rare)
- BCR (BCR activator of RhoGEF and GTPase): Chronic myeloid leukemia (ORPHA:521, frequent)
- CALR (calreticulin): Primary myelofibrosis (ORPHA:824, occasional); thrombocythemia 1 (OMIM:187950, 9/9); Essential thrombocythemia (ORPHA:3318, very frequent)
- CD55 (CD55 molecule (Cromer blood group)): protein-losing enteropathy (OMIM:226300, 2/11)
- ELANE (elastase, neutrophil expressed): severe congenital neutropenia 1 (OMIM:202700)
- ELF4 (E74 like ETS transcription factor 4): autoinflammatory syndrome, familial, X-linked, Behcet-like 2 (OMIM:301074, 1/3)
- GATA1 (GATA binding protein 1): Diamond-Blackfan anemia (ORPHA:124, very rare)
- HBB (hemoglobin subunit beta): Sickle cell anemia (ORPHA:232, frequent)
- HEATR3 (HEAT repeat containing 3): Diamond-Blackfan anemia (ORPHA:124, very rare)
- HLA-DQA1 (major histocompatibility complex, class II, DQ alpha 1): celiac disease (OMIM:212750)
- HLA-DQB1 (major histocompatibility complex, class II, DQ beta 1): celiac disease (OMIM:212750)
- HMGCL (3-hydroxy-3-methylglutaryl-CoA lyase): 3-hydroxy-3-methylglutaric aciduria (ORPHA:20, occasional)
- HMOX1 (heme oxygenase 1): heme oxygenase 1 deficiency (OMIM:614034, 1/1); Heme oxygenase-1 deficiency (ORPHA:562509, frequent)
- IFNG (interferon gamma): immunodeficiency 69 (OMIM:618963)
- IFNGR1 (interferon gamma receptor 1): immunodeficiency 27A (OMIM:209950)
- JAK2 (Janus kinase 2): Familial thrombocytosis (ORPHA:71493, very frequent); Primary myelofibrosis (ORPHA:824, occasional); polycythemia vera (OMIM:263300, 14/31); 3 more
- KCNN4 (potassium calcium-activated channel subfamily N member 4): dehydrated hereditary stomatocytosis 2 (OMIM:616689, 2/4)
- LACC1 (laccase domain multifunctional purine nucleosidase 1): juvenile arthritis due to defect in LACC1 (OMIM:618795, 13/13)
- MARS1 (methionyl-tRNA synthetase 1): severe early-onset pulmonary alveolar proteinosis due to MARS deficiency (OMIM:615486, 1/1)
- MPL (MPL proto-oncogene, thrombopoietin receptor): Familial thrombocytosis (ORPHA:71493, very frequent); Primary myelofibrosis (ORPHA:824, occasional); thrombocythemia 2 (OMIM:601977); 1 more
- MTHFD1 (methylenetetrahydrofolate dehydrogenase, cyclohydrolase and formyltetrahydrofolate synthetase 1): combined immunodeficiency and megaloblastic anemia with or without hyperhomocysteinemia (OMIM:617780)
- PIK3CD (phosphatidylinositol-4,5-bisphosphate 3-kinase catalytic subunit delta): immunodeficiency 14b, autosomal recessive (OMIM:619281, 1/1)
- PMM2 (phosphomannomutase 2): PMM2-congenital disorder of glycosylation (OMIM:212065)
- PSTPIP1 (proline-serine-threonine phosphatase interacting protein 1): pyogenic arthritis-pyoderma gangrenosum-acne syndrome (OMIM:604416, 1/1)
- REL (REL proto-oncogene, NF-kB subunit): immunodeficiency 92 (OMIM:619652, 1/1)
- RPL11 (ribosomal protein L11): Diamond-Blackfan anemia (ORPHA:124, very rare)
- RPL15 (ribosomal protein L15): Diamond-Blackfan anemia (ORPHA:124, very rare)
- RPL18 (ribosomal protein L18): Diamond-Blackfan anemia (ORPHA:124, very rare)
- RPL26 (ribosomal protein L26): Diamond-Blackfan anemia (ORPHA:124, very rare)
- RPL27 (ribosomal protein L27): Diamond-Blackfan anemia (ORPHA:124, very rare)
- RPL31 (ribosomal protein L31): Diamond-Blackfan anemia (ORPHA:124, very rare)
- RPL35 (ribosomal protein L35): Diamond-Blackfan anemia (ORPHA:124, very rare)
- RPL35A (ribosomal protein L35a): Diamond-Blackfan anemia (ORPHA:124, very rare)
- RPL5 (ribosomal protein L5): Diamond-Blackfan anemia (ORPHA:124, very rare)
- RPL8 (ribosomal protein L8): Diamond-Blackfan anemia (ORPHA:124, very rare)
- RPL9 (ribosomal protein L9): Diamond-Blackfan anemia (ORPHA:124, very rare)
- RPS10 (ribosomal protein S10): Diamond-Blackfan anemia (ORPHA:124, very rare)
- RPS14 (ribosomal protein S14): Myelodysplastic syndrome associated with isolated del(5q) chromosome abnormality (ORPHA:86841, frequent)
- RPS15A (ribosomal protein S15a): Diamond-Blackfan anemia (ORPHA:124, very rare)
- RPS17 (ribosomal protein S17): Diamond-Blackfan anemia (ORPHA:124, very rare)
- RPS19 (ribosomal protein S19): Diamond-Blackfan anemia 1 (OMIM:105650, 21/38); Diamond-Blackfan anemia (ORPHA:124, very rare)
- RPS20 (ribosomal protein S20): Diamond-Blackfan anemia (ORPHA:124, very rare)
- RPS24 (ribosomal protein S24): Diamond-Blackfan anemia (ORPHA:124, very rare)
- RPS26 (ribosomal protein S26): Diamond-Blackfan anemia (ORPHA:124, very rare)
- RPS27 (ribosomal protein S27): Diamond-Blackfan anemia (ORPHA:124, very rare)
- RPS28 (ribosomal protein S28): Diamond-Blackfan anemia (ORPHA:124, very rare)
- RPS29 (ribosomal protein S29): Diamond-Blackfan anemia (ORPHA:124, very rare)
- RPS7 (ribosomal protein S7): Diamond-Blackfan anemia (ORPHA:124, very rare)
- RPSA (ribosomal protein SA): familial isolated congenital asplenia (OMIM:271400, occasional)
- RUNX1 (RUNX family transcription factor 1): Chronic myeloid leukemia (ORPHA:521, frequent)
- SF3B1 (splicing factor 3b subunit 1): Acquired idiopathic sideroblastic anemia (ORPHA:75564, very rare)
- SH2B3 (SH2B adaptor protein 3): thrombocythemia 1 (OMIM:187950, 9/9); Essential thrombocythemia (ORPHA:3318, very frequent)
- SKIC2 (SKI2 subunit of superkiller complex): Trichohepatoenteric syndrome (ORPHA:84064, occasional)
- SKIC3 (SKI3 subunit of superkiller complex): trichohepatoenteric syndrome 1 (OMIM:222470, 4/11); Trichohepatoenteric syndrome (ORPHA:84064, occasional)
- STING1 (stimulator of interferon response cGAMP interactor 1): STING-associated vasculopathy with onset in infancy (OMIM:615934, 4/5)
- TBC1D24 (TBC1 domain family member 24): DOORS syndrome (ORPHA:79500, very rare)
- TBK1 (TANK binding kinase 1): autoinflammation with arthritis and vasculitis (OMIM:620880, 1/4)
- TET2 (tet methylcytosine dioxygenase 2): Primary myelofibrosis (ORPHA:824, occasional); Acquired idiopathic sideroblastic anemia (ORPHA:75564, very rare); Essential thrombocythemia (ORPHA:3318, very frequent)
- TGFB1 (transforming growth factor beta 1): inflammatory bowel disease, immunodeficiency, and encephalopathy (OMIM:618213, 1/3)
- THPO (thrombopoietin): Familial thrombocytosis (ORPHA:71493, very frequent); thrombocythemia 1 (OMIM:187950, 9/9)
- TP53 (tumor protein p53): Essential thrombocythemia (ORPHA:3318, very frequent)
- TSR2 (TSR2 ribosome maturation factor): Diamond-Blackfan anemia (ORPHA:124, very rare)
- TTC7A (tetratricopeptide repeat domain 7A): gastrointestinal defects and immunodeficiency syndrome 1 (OMIM:243150, 1/1)

Identifier: HP:0001894
Synonyms: Increased number of platelets in blood; Increased platelet count
Parent terms: is a Abnormal platelet count
